# amnestic disorder

Organism: Caenorhabditis elegans
Source: Alliance of Genome Resources disease annotations
Evidence codes: IEA electronic annotation

A cognitive disorder where the memory is disturbed or lost and involves the loss of memories previously established, loss of the ability to create new memories, or loss of the ability to learn new information.

Associated genes (5):
- ace-1 (Acetylcholinesterase 1): implicated via orthology, IEA based on Bche (Rno)
- ace-2 (Carboxylic ester hydrolase): implicated via orthology, IEA based on Bche (Rno)
- dop-2 (Dopamine receptor 2): implicated via orthology, IEA based on Drd3 (Rno)
- ptl-1 (Microtubule-associated protein): implicated via orthology, IEA based on tau (Dme)
- ser-7 (G-protein coupled receptors family 1 profile domain-containing protein): implicated via orthology, IEA based on Htr7 (Rno)

Identifier: DOID:10914
Synonyms: amnesia; amnesia memory loss; amnesias; Amnestic State; amnestic syndrome; Global Amnesia
Parent terms: is a cognitive disorder; is a Memory Disorders
